Gene list: mpp3
Species: Homo sapiens
Database: Harmonizome dataset GeneRIF Biological Term Annotations
Description: membrane protein, palmitoylated 3 (MAGUK p55 subfamily member 3). This gene product is a member of a family of membrane-associated proteins termed MAGUKs (membrane-associated guanylate kinase homologs). MAGUKs interact with the cytoskeleton and regulate cell proliferation, signaling pathways, and intracellular junctions. This protein contains a conserved sequence, called the SH3 (src homology 3) motif, found in several other proteins that associate with the cytoskeleton and are suspected to play important roles in signal transduction. Alternatively spliced transcript variants have been identified. One transcript variant is experimentally supported, but it doesn't encode a protein. [provided by RefSeq, Jul 2008] (NCBI Entrez Gene Database, 4356)
Set type: biological term
Association: gene-biological term associations from literature-supported statements describing functions of genes
Measurement: association by literature curation

Genes (5):
MMP1 DLG1 PIK3R1 MPP3 CADM1
